Phenotype: increased locomotor activity
Species: Mus musculus
Database: Mouse Genome Informatics, Mammalian Phenotype annotations of single-gene genotypes
Description: general increase in locomotor activity; increased movement from one place to another
Identifier: MP:0031391
Synonyms: high spontaneous locomotor activity; hyperlocomotion; increased activity in horizontal open field test; increased spontaneous locomotor activity; wild running
Parent terms: is a abnormal locomotor behavior; is a hyperactivity

Genes whose perturbation gives this phenotype (183):
- 2310039L15Rik: 2310039L15Rik<Tg(Prnp-SNCA*A53T)23Mkle>/2310039L15Rik<+> PMID:31237944
- Abca2: Abca2<tm1Kdt>/Abca2<tm1Kdt> PMID:17060448
- Abcg1: Abcg1<tm1Asch>/Abcg1<tm1Asch> PMID:17194745
- Abhd6: Abhd6<tm1a(EUCOMM)Hmgu>/Abhd6<tm1a(EUCOMM)Hmgu> PMID:26997277
- Adcyap1: Adcyap1<tm1Clw>/Adcyap1<tm1Clw> PMID:15217792
- Adcyap1r1 (adenylate cyclase activating polypeptide 1 receptor 1): Adcyap1r1<tm1.1Gsc>/Adcyap1r1<tm1.1Gsc> PMID:11483244
- Adgrl3: Adgrl3<Gt(S17-5H1)Sor>/Adgrl3<Gt(S17-5H1)Sor> PMID:27247960
- Adipor2: Adipor2<tm1Dgen>/Adipor2<tm1Dgen> PMID:17327425
- Agpat1 (1-acylglycerol-3-phosphate O-acyltransferase 1): Agpat1<tm1Garg>/Agpat1<tm1Garg> PMID:28973305
- Agt: Agt<tm1Afu>/Agt<tm1Afu> PMID:11606482
- Akt3: Akt3<tm1Mbb>/Akt3<tm1Mbb> PMID:28467426
- Anks1b: Anks1b<tm1b(KOMP)Wtsi>/Anks1b<tm1b(KOMP)Wtsi> PMID:28115237
- Apaf1: Apaf1<tm1Her>/Apaf1<tm1Her> PMID:10656767
- App: App<tm1Ini>/App<+> PMID:15147316
- Arhgef10: Arhgef10<tm1.1Ssfg>/Arhgef10<tm1.1Ssfg> PMID:29456827
- Arid3c: Arid3c<em1Fclo>/Arid3c<em1Fclo> PMID:39479525
- Arv1: Arv1<tm1.2Geno>/Arv1<tm1.2Geno> PMID:29491146
- Arx: Arx<tm1.1Ics>/Y PMID:29659809
- Atp1a3: Atp1a3<Myk>/Atp1a3<+> PMID:22025725
- Atp6v1b2: Atp6v1b2<em1Pcamp>/Atp6v1b2<em1Pcamp> PMID:37628590
- Atrn: Atrn<mg>/Atrn<mg> PMID:11514456; Atrn<mg-3J>/Atrn<mg-3J> PMID:11514456
- B3galt2: B3galt2<tm1Dgen>/B3galt2<tm1Dgen>
- Bace1: Bace1<tm2Psa>/Bace1<tm2Psa> PMID:15987683
- Bhv32: Bhv32/Bhv32<+>
- Braf: Braf<tm1Bbd>/Braf<+> PMID:21383153
- Brinp1: Brinp1<tm1Imts>/Brinp1<tm1Imts> PMID:24528488; Brinp1<tm1.1Pib>/Brinp1<tm1.1Pib> PMID:27042284
- Btbd9: Btbd9<Gt(RRE078)Byg>/Btbd9<Gt(RRE078)Byg> PMID:22678064
- Camk2a: Camk2a<tm1Sva>/Camk2a<+> PMID:18803808
- Caskin1: Caskin1<tm1.1Tayk>/Caskin1<tm1.1Tayk> PMID:30359304
- Cbl: Cbl<tm1Ddlb>/Cbl<tm1Ddlb> PMID:15520865
- Ccdc141: Ccdc141<tm1.1Ygi>/Ccdc141<tm1.1Ygi> PMID:27737934
- Ccdc92 (coiled-coil domain containing 92): Ccdc92<tm1a(KOMP)Mbp>/Ccdc92<tm1a(KOMP)Mbp> PMID:36594018
- Cers6: Cers6<tm1.1Kwi>/Cers6<tm1.1Kwi> PMID:23760501
- Chd7: Chd7<Whi>/Chd7<+> PMID:36232804; Chd7<Looper>/Chd7<+> PMID:24840056
- Chrm1: Chrm1<tm1Stl>/Chrm1<tm1Stl> PMID:11752469; Chrm1<tm1Stl>/Chrm1<+> PMID:11752469
- Chrm4: Chrm4<tm1Jwe>/Chrm4<tm1Jwe> PMID:10468635
- Chrna2: Chrna2<tm1Jbou>/Chrna2<tm1Jbou> PMID:28507032; Chrna2<tm1.1Slot>/Chrna2<tm1.1Slot> PMID:28507032
- Chrnb2: Chrnb2<tm1.1Cont>/Chrnb2<tm1.1Cont> PMID:20603624
- Clcn3: Clcn3<tm1Tjj>/Clcn3<tm1Tjj> PMID:11182090
- Clstn2: Clstn2<tm1Amcr>/Clstn2<tm1Amcr> PMID:26171716
- Cm: Cm/+ PMID:1613559
- Cnr1: Cnr1<tm1Map>/Cnr1<tm1Map> PMID:9888857
- Cntnap2: Cntnap2<tm1Pele>/Cntnap2<tm1Pele> PMID:21962519; Cntnap2<tm2Pele>/Cntnap2<tm2Pele> PMID:26647347
- Crebbp: Crebbp<tm2Pkb>/Crebbp<tm2Pkb> PMID:26730956
- Csmd1: Csmd1<tm1Lex>/Csmd1<tm1Lex> PMID:24244513
- Cttnbp2: Cttnbp2<em1Yph>/Cttnbp2<em1Yph> PMID:32492416
- Dcaf11: Dcaf11<tm1d(KOMP)Wtsi>/Dcaf11<tm1d(KOMP)Wtsi> PMID:38301772
- Ddr1: Ddr1<tm1Lex>/Ddr1<tm1Lex>
- Dgkb: Dgkb<Tn(sb-lacZ,GFP)IR3.PV122Jtak>/Dgkb<Tn(sb-lacZ,GFP)IR3.PV122Jtak> PMID:22590645
- Disc1: Disc1<tm1Kozo>/Disc1<tm1Kozo> PMID:21903668; Disc1<m1H>/Disc1<m1H> PMID:26728762
- Dlgap4: Dlgap4<Gt(XH723)Byg>/Dlgap4<Gt(XH723)Byg> PMID:30664629
- Drd3: Drd3<tm1Dac>/Drd3<tm1Dac> PMID:10884517
- Dtnbp1: Dtnbp1<sdy>/Dtnbp1<sdy> PMID:25677649
- Elfn1: Elfn1<tm1.1Jaru>/Elfn1<tm1.1Jaru> PMID:25047565
- En1: En1<tm1(Otx2)Wrst>/En1<+> PMID:12764108
- Fez1: Fez1<tm1Kei>/Fez1<tm1Kei> PMID:18647754
- Fgf14: Fgf14<tm1Dor>/Fgf14<tm1Dor> PMID:17236779
- Fmr1: Fmr1<tm1Cgr>/Fmr1<tm1Cgr> PMID:8033209; Fmr1<tm1Cgr>/Y PMID:26306459; Fmr1<tm1Cgr>/Y PMID:8033209; 2 more
- Fosb: Fosb<tm1.1Yun>/Fosb<tm1.1Yun> PMID:21679928; Fosb<tm1.1Yun>/Fosb<+> PMID:21679928; Fosb<tm2.1Yun>/Fosb<tm2.1Yun> PMID:21679928
- Fxr2 (FMR1 autosomal homolog 2): Fxr2<tm1Cgr>/Fxr2<tm1Cgr> PMID:11875043
- Gabbr1: Gabbr1<tm2.1Bet>/Gabbr1<tm2.1Bet> PMID:15493018; Gabbr1<tm1Bet>/Gabbr1<tm1Bet> PMID:11498050
- Gabbr2 (gamma-aminobutyric acid type B receptor subunit 2): Gabbr2<tm1Bet>/Gabbr2<tm1Bet> PMID:15240800
- Gabra3: Gabra3<tm2Uru>/Gabra3<tm2Uru> PMID:16284244; Gabra3<tm2Uru>/Y PMID:16284244; Gabra3<tm1Dgen>/Y
- Gabra5: Gabra5<tm1.1Uru>/Gabra5<tm1.1Uru> PMID:15263904
- Gabrb3: Gabrb3<tm1Geh>/Gabrb3<tm1Geh> PMID:17983671
- Gabrg2: Gabrg2<tm1.2Rmac>/Gabrg2<+> PMID:33582225
- Gena318: Gena318/Gena318<+>
- Gnal: Gnal<tm1Rax>/Gnal<tm1Rax> PMID:9459443
- Gnas: Gnas<tm1Lsw>/Gnas<+> PMID:10712433
- Gng8: Gng8<tm1(tTA)Rtir>/Gng8<tm1(tTA)Rtir> PMID:23836683
- Gprasp2: Gprasp2<tm1.1Jpe>/Y PMID:30926797
- Gria1: Gria1<tm1Lex>/Gria1<tm1Lex>
- Gria2 (glutamate receptor, ionotropic, AMPA2 (alpha 2)): Gria2<tm1Rsp>/Gria2<+> PMID:7502080
- Gria4: Gria4<tm1Dgen>/Gria4<tm1Dgen>
- Grin1: Grin1<tm1Bhk>/Grin1<tm1Bhk> PMID:10481908; Grin1<tm1Bhk>/Grin1<tm1Bhk> PMID:22726567
- Grin2b: Grin2b<tm1.1(Grin2a)Bjha>/Grin2b<tm1.1(Grin2a)Bjha> PMID:22153375
- Grk6: Grk6<tm1.1Mca>/Grk6<tm1.1Mca> PMID:12718862; Grk6<tm1.1Mca>/Grk6<+> PMID:12718862
- Grm2: Grm2<tm1Nak>/Grm2<tm1Nak> PMID:15753323
- Grpr: Grpr<tm1Wada>/Y PMID:9345264
- Gstm1: Gstm1<tm1Gcw>/Gstm1<tm1Gcw> PMID:20178820
- Hdac4: Hdac4<Gt(OST361114)Lex>/Hdac4<Gt(OST361114)Lex> PMID:19672313
- Hivep2: Hivep2<tm1Sis>/Hivep2<tm1Sis> PMID:27028761
- Htr1a: Htr1a<tm1Toth>/Htr1a<tm1Toth> PMID:9724773
- Htt: Htt<tm1Mfc>/Htt<tm1Mfc> PMID:12926013
- Il33: Il33<tm1(KOMP)Vlcg>/Il33<tm1(KOMP)Vlcg> PMID:28675392
- Il6: Il6<tm1Kopf>/Il6<tm1Kopf> PMID:12946594
- Iqsec2: Iqsec2<em1Csbg>/Iqsec2<+> PMID:31439632; Iqsec2<em1Frk>/Y PMID:31978606; Iqsec2<em1Alev>/Iqsec2<em1Alev> PMID:30842726
- Itprid2: Itprid2<tm1Sawa>/Itprid2<tm1Sawa> PMID:19156225
- Kalrn: Kalrn<tm1Ppen>/Kalrn<+> PMID:19625617
- Kctd13: Kctd13<tm1.1(KOMP)Vlcg>/Kctd13<+> PMID:29088697; Kctd13<tm1.1(KOMP)Vlcg>/Kctd13<tm1.1(KOMP)Vlcg> PMID:29088697
- Klhl17: Klhl17<em1Yph>/Klhl17<+> PMID:33256713
- Kmt2d: Kmt2d<bapa>/Kmt2d<bapa> PMID:30891914
- Kptn: Kptn<tm1a(EUCOMM)Wtsi>/Kptn<tm1a(EUCOMM)Wtsi> PMID:37437211
- L2hgdh: L2hgdh<Gt(DC0625)Wtsi>/L2hgdh<Gt(DC0625)Wtsi> PMID:25763823
- Ldlr: Ldlr<tm1Her>/Ldlr<tm1Her> PMID:18466986
- Lmtk3 (lemur tyrosine kinase 3): Lmtk3<tm1Tya>/Lmtk3<tm1Tya> PMID:24760852
- Lrrc4b: Lrrc4b<tm1Lex>/Lrrc4b<tm1Lex> PMID:31166939
- Lrrc7: Lrrc7<tm1.1Mabk>/Lrrc7<tm1.1Mabk> PMID:22072671
- Lrrk2 (leucine-rich repeat kinase 2): Lrrk2<tm1.1Hlme>/Lrrk2<tm1.1Hlme> PMID:25836420
- Lsamp: Lsamp<tm1Jinn>/Lsamp<tm1Jinn> PMID:20888367
- Maob: Maob<tm1Shih>/Maob<tm1Shih> PMID:9326944
- Mapk3: Mapk3<tm1Gela>/Mapk3<tm1Gela> PMID:11160759; Mapk3<tm1Gpg>/Mapk3<tm1Gpg> PMID:12062026
- Mc2r: Mc2r<tm1Dgen>/Mc2r<tm1Dgen>
- Mchr1: Mchr1<tm1Dgam>/Mchr1<tm1Dgam> PMID:15130877; Mchr1<tm1Sqn>/Mchr1<tm1Sqn> PMID:11867747
- Miat: Miat<tm1Shna>/Miat<tm1Shna> PMID:27251103
- Mov10: Mov10<Gt(IST13267G7)Tigm>/Mov10<+> PMID:28662698
- Mplkip: Mplkip<em2Nimo>/Mplkip<em2Nimo> PMID:37369199
- Mpzl3: Mpzl3<tm1Tacz>/Mpzl3<tm1Tacz> PMID:23715724
- Mto1: Mto1<Gt(G019A03)Wrst>/Mto1<Gt(G019A03)Wrst> PMID:25506927
- Myt1l: Myt1l<em1Jdd>/Myt1l<+> PMID:34614421; Myt1l<em1Mwer>/Myt1l<+> PMID:35538503
- Nexmif: Nexmif<tm1(KOMP)Wtsi>/Y PMID:31704787
- Nlgn3: Nlgn3<tm1Bros>/Nlgn3<tm1Bros> PMID:19243448; Nlgn3<tm2.1Sud>/Y PMID:24995986; Nlgn3<tm1Sud>/Y PMID:24995986
- Npc1: Npc1<tm1Tacf>/Npc1<tm1Tacf> PMID:28167839; Npc1<tm1Tacf>/Npc1<tm2Tacf> PMID:28167839
- Nr4a2: Nr4a2<tm1Tpe>/Nr4a2<+> PMID:17457314
- Nsmf: Nsmf<tm1.2Mrkr>/Nsmf<tm1.2Mrkr> PMID:26977770
- Or51e1: Or51e1<tm1Jplu>/Or51e1<tm1Jplu> PMID:38507492
- Oxtr: Oxtr<tm1.1Knis>/Oxtr<tm1.1Knis> PMID:16249339
- Pcdh9: Pcdh9<tm1Mjhk>/Pcdh9<tm1Mjhk> PMID:25802080
- Pde11a: Pde11a<tm1Dgen>/Pde11a<tm1Dgen> PMID:20404172
- Per1: Per1<tm1Drw>/Per1<tm1Drw> PMID:25673850
- Phf8 (PHD finger protein 8): Phf8<tm1.1Cdcn>/Y PMID:29317619
- Pitx3: Pitx3<ak>/Pitx3<ak> PMID:15728853
- Pkd2l2: Pkd2l2<tm1Dgen>/Pkd2l2<tm1Dgen>
- Pnpla6: Pnpla6<tm1Blw>/Pnpla6<+> PMID:12640454
- Ppfia3: Ppfia3<em1Pska>/Ppfia3<em1Pska> PMID:29439199
- Ppm1f: Ppm1f<tm1Dgen>/Ppm1f<+>
- Prkar2b: Prkar2b<tm2Gsm>/Prkar2b<tm2Gsm> PMID:18172198
- Prrt2: Prrt2<tm1d(KOMP)Wtsi>/Prrt2<tm1d(KOMP)Wtsi> PMID:32891704
- Rbfox3: Rbfox3<tm1a(EUCOMM)Hmgu>/Rbfox3<tm1a(EUCOMM)Hmgu> PMID:26619789
- Rgsc1770: Rgsc1770/Rgsc1770<+>
- Rogdi: Rogdi<tm1.2Ics>/Rogdi<tm1.2Ics> PMID:38172607
- Ryr3: Ryr3<tm1Tno>/Ryr3<tm1Tno> PMID:8702664; Ryr3<tm2Tno>/Ryr3<tm2Tno> PMID:8702664
- Scn1a (sodium channel, voltage-gated, type I, alpha): Scn1a<tm1Wac>/Scn1a<+> PMID:22914087
- Scn2a: Scn2a<em1Gsp>/Scn2a<+> PMID:34156984
- Sctr: Sctr<tm1Brd>/Sctr<tm1Brd> PMID:17008357
- Sh3kbp1: Sh3kbp1<tm1Ivdi>/Sh3kbp1<tm1Ivdi> PMID:20551902
- Shank2: Shank2<tm1.1Tmb>/Shank2<tm1.1Tmb> PMID:22699619; Shank2<tm1.1Tmb>/Shank2<+> PMID:22699619; Shank2<tm1Mgle>/Shank2<tm1Mgle> PMID:22699620
- Shank3 (SH3 and multiple ankyrin repeat domains 3): Shank3<tm1.2Bux>/Shank3<tm1.2Bux> PMID:24652766; Shank3<tm1.2Bux>/Shank3<+> PMID:24652766
- Sik2: Sik2<tm1Lex>/Sik2<tm1Lex> PMID:24898145
- Slc12a6: Slc12a6<tm1.1Garo>/Slc12a6<tm1.1Garo> PMID:22423107
- Slc13a5: Slc13a5<tm1.2Helf>/Slc13a5<tm1.2Helf> PMID:21803289
- Slc17a8: Slc17a8<tm1Selm>/Slc17a8<tm1Selm> PMID:18278042
- Slc25a12: Slc25a12<Gt(OST123999)Lex>/Slc25a12<Gt(OST123999)Lex> PMID:23216354
- Slc2a1: Slc2a1<Rgsc200>/Slc2a1<+> PMID:31399478
- Slc6a1 (solute carrier family 6 (neurotransmitter transporter, GABA), member 1): Slc6a1<tm1Mlit>/Slc6a1<tm1Mlit> PMID:23922840
- Slc6a3: Slc6a3<tm1Mca>/Slc6a3<tm1Mca> PMID:12617953; Slc6a3<tm2Mca>/Slc6a3<tm2Mca> PMID:11172062; Slc6a3<tm1Hhg>/Slc6a3<tm1Hhg> PMID:22034972
- Slc9a6: Slc9a6<tm1Dgen>/Y; Slc9a6<tm1Dgen>/Y PMID:21964919
- Snap25: Snap25<tm1Mtaka>/Snap25<tm1Mtaka> PMID:21949876
- Snap91: Snap91<tm1.1Tmar>/Snap91<tm1.1Tmar> PMID:26412491
- Sorcs2: Sorcs2<tm1Anyk>/Sorcs2<tm1Anyk> PMID:24908487
- Src: Src<inl>/Src<inl> PMID:26464974
- Ston2: Ston2<tm1Vha>/Ston2<tm1Vha> PMID:23345427
- Stx1a: Stx1a<tm1Migar>/Stx1a<+> PMID:24136198
- Syngap1: Syngap1<tm1Rlh>/Syngap1<+> PMID:19145222
- Tacr1: Tacr1<tm1Sph>/Tacr1<tm1Sph> PMID:15814105
- Tafa1: Tafa1<tm1(KOMP)Vlcg>/Tafa1<tm1(KOMP)Vlcg> PMID:31689372
- Tafa3: Tafa3<em1Hssh>/Tafa3<+> PMID:29184127
- Tafa5: Tafa5<em1Yw>/Tafa5<em1Yw> PMID:32317715
- Tbr1: Tbr1<tm1.1Csbd>/Tbr1<+> PMID:31680851
- Tcf4: Tcf4<em1Bdph>/? PMID:29222403; Tcf4<tm1Zhu>/Tcf4<+> PMID:27568567
- Thoc2: Thoc2<em1Gecz>/Y PMID:38331934
- Tmem35a: Tmem35a<tm1.1(KOMP)Vlcg>/Y PMID:27170659
- Tmod2: Tmod2<tm1Hzo>/Tmod2<tm1Hzo> PMID:12799133
- Tmub1: Tmub1<tm1Lex>/Tmub1<tm1Lex> PMID:20582322
- Tnc: Tnc<tm1Sia>/Tnc<tm1Sia> PMID:8660327
- Tnik: Tnik<tm1Grnt>/Tnik<tm1Grnt> PMID:23035106
- Tom1l2: Tom1l2<Gt(XG909)Byg>/Tom1l2<+> PMID:18343975
- Tor1a: Tor1a<tm1Yql>/Tor1a<+> PMID:16242683
- Ttll7: Ttll7<tm1Seto>/Ttll7<tm1Seto> PMID:37238654
- Tuba1a: Tuba1a<Rgsc1736>/Tuba1a<+> PMID:22101068
- Tubg1: Tubg1<tm2.1Ics>/Tubg1<+> PMID:31086189
- Ube3a: Ube3a<em1Mjz>/Ube3a<em1Mjz> PMID:37389991; Ube3a<em1Mjz>/Ube3a<+> PMID:37389991
- Unc5c: Unc5c<rcmTg(Tert)5Hwl>/Unc5c<rcmTg(Tert)5Hwl> PMID:14562603
- Unc79: Unc79<Lwt>/Unc79<Lwt> PMID:16436185; Unc79<Lwt>/Unc79<+> PMID:16436185
- Vrk3: Vrk3<Gt(YTA189)Byg>/Vrk3<Gt(YTA189)Byg> PMID:28899869
- Wdr3: Wdr3<tm1a(KOMP)Wtsi>/Wdr3<+> PMID:36463953
- Wdr45 (WD repeat domain 45): Wdr45<em1Wrst>/Wdr45<em1Wrst> PMID:34043061; Wdr45<em1Wrst>/Y PMID:34043061; Wdr45<em1Wrst>/Wdr45<+> PMID:34043061
- Wfs1: Wfs1<tm1Koks>/Wfs1<tm1Koks> PMID:19041897
- Ywhaz: Ywhaz<Gt(OST432062)Lex>/Ywhaz<Gt(OST432062)Lex> PMID:22124272
- Zdhhc7: Zdhhc7<tm1.1Wqz>/Zdhhc7<tm1.1Wqz> PMID:31183559
- Zfp521: Zfp521<tm1Nohk>/Zfp521<tm1Nohk> PMID:24676388
- Zscan10: Zscan10<Gt(285B6)1.1Cmhd>/Zscan10<Gt(285B6)1.1Cmhd> PMID:25111779
- Zswim6 (zinc finger SWIM-type containing 6): Zswim6<tm1.2Itl>/Zswim6<tm1.2Itl> PMID:28433741
